# Abnormality of placental membranes (HP:0011409)

Organism: Homo sapiens
Source: Enrichr library Human Phenotype Ontology
Set type: genes associated with a phenotype
Resource: http://www.human-phenotype-ontology.org/

Genes (9):
- CHRNA1 (cholinergic receptor nicotinic alpha 1 subunit)
- POMP (proteasome maturation protein)
- GLE1 (GLE1 RNA export mediator)
- CHRNG (cholinergic receptor nicotinic gamma subunit)
- RAPSN (receptor associated protein of the synapse)
- CHRND (cholinergic receptor nicotinic delta subunit)
- NSDHL (NAD(P) dependent 3-beta-hydroxysteroid dehydrogenase NSDHL)
- GJB2 (gap junction protein beta 2)
- FERMT1 (FERM domain containing kindlin 1)
